Organism: Rattus norvegicus
Source: Rat Genome Database disease ontology annotations
Evidence codes: ISO sequence orthology

Genes annotated directly (1):
- Nfe2l2 (NFE2 like bZIP transcription factor 2): ISO from CTD PMID:35204234

Disease: Fetal Weight
The weight of the FETUS in utero. It is usually estimated by various formulas based on measurements made during PRENATAL ULTRASONOGRAPHY.
Identifier: DOID:9000041
Synonyms: Fetal Body Weight; Fetal Body Weights; Fetal Weights
Parent terms: is a Body Weight
